# Cancer stem cell, Thyroid, Anaplastic thyroid cancer

Organism: Homo sapiens
Source: CellMarker 2.0
Tissue: Thyroid
Condition: Anaplastic thyroid cancer

Marker genes (10):
- ABCG2 (ATP binding cassette subfamily G member 2 (JR blood group)): experiment (PMID 35256781)
- ALDH: experiment (PMID 35256781)
- ALDH1A1 (aldehyde dehydrogenase 1 family member A1): reported as ALDH1; experiment (PMID 35256781)
- ALDH1A2 (aldehyde dehydrogenase 1 family member A2): experiment (PMID 35256781)
- ALDH1A3 (aldehyde dehydrogenase 1 family member A3): experiment (PMID 35256781)
- ALDH2 (aldehyde dehydrogenase 2 family member): experiment (PMID 35256781)
- CD44 (CD44 molecule (IN blood group)): experiment (PMID 35256781)
- CTNNB1 (catenin beta 1): experiment (PMID 35256781)
- KLF2 (KLF transcription factor 2): experiment (PMID 35256781)
- SOX2 (SRY-box transcription factor 2): experiment (PMID 35256781)

Papers: Regulation of cancer stem cell activity by thyroid hormone receptor β. Oncogene 2022 (PMID 35256781)
